glycerate kinase activity (GO:0008887)
Homo sapiens, miEAA, GO Annotations indirect mature

microRNAs (1):
- hsa-miR-940
